Phenotype: increased osteochondroma incidence
Species: Mus musculus
Database: Mouse Genome Informatics, Mammalian Phenotype annotations of single-gene genotypes
Description: greater than the expected number of a benign cartilagenous neoplasm that consists of a pedicle of normal bone capped by a region of proliferating cartilage cells, occurring in a specific population in a given time period; osteochondroma is most often associated with one or more of the long bones
Identifier: MP:0010079
Parent terms: is a increased skeletal tumor incidence

Genes whose perturbation gives this phenotype (2):
- Acvr1 (activin A receptor, type 1): Acvr1<tm1Emsh>/Acvr1<+> PMID:22508565
- Ext1 (exostosin glycosyltransferase 1): Ext1<tm1.1Yama>/Ext1<+> PMID:20534475
